PD233791
Homo sapiens, Probes & Drugs

Targets (8):
- ALDH1A1 (aldehyde dehydrogenase 1 family member A1): biochemical pActivity 5.2
- GAA (alpha glucosidase): biochemical pActivity 4.53
- GLA (galactosidase alpha): biochemical pActivity 4.45
- HIF1A (hypoxia inducible factor 1 subunit alpha): biochemical pActivity 5.1
- HPGD (15-hydroxyprostaglandin dehydrogenase): biochemical pActivity 5.25
- IMPA1 (inositol monophosphatase 1): biochemical pActivity 4.9
- KDM4E (lysine demethylase 4E): biochemical pActivity 4.8
- MAPT (microtubule associated protein tau): biochemical pActivity 4.35
